Organism: Homo sapiens
Source: Harmonizome dataset GO Biological Process Annotations 2015
Set type: biological process

Genes (7):
NR2F1 EOMES DMRTA2 PAX6 EMX2 EMX1 BHLHE22

Gene list: cerebral cortex regionalization
The regionalization process that results in the creation of areas within the cerebral cortex that will direct the behavior of cell migration and differentiation as the cortex develops. (Gene Ontology, GO_0021796)
Link: http://amigo.geneontology.org/amigo/term/GO:0021796
